Transcription factor: TFDP1 (transcription factor Dp-1)
Species: Homo sapiens
Database: ChEA3 tissue library, upper GI
Content: genes co-expressed with the factor in samples of this tissue

Co-expressed genes (300):
VAX2, HOXD13, XRCC6P2, SSTR5, ULBP3, HNRNPA3P12, MCM7, SLC9A3P2, NEK2P4, EIF5A, POTEF, CCT6A, GJA3, RP11-989E6.13, TEX19, HOXD11, SNRPFP1, HMX1, KRT9, AL021546.6, HNRNPA1P8, RP11-244F12.1, ACTL8, CSE1L, YWHAZP2,
COL17A1, CCT5, TIGD3, YBX1, RP11-262H14.5, YBX1P2, GAPDHP58, SLC7A5, SCD, VAV2, FSCN1, TLX1, XRCC6P5, CCT5P2, PKM, GEMIN8P4, PAX7, IQCJ-SCHIP1, RP11-61N20.3, ANXA2P1, KCNJ5-AS1, YWHAZP4, WNT3A, TSSK6, PRPS1P2,
SCDP1, SSU72L2, SLC25A5P5, HSPD1P5, AJUBA, KRT74, KLK9, YWHAG, FAM53A, CTD-2313D3.1, HMGA1P1, RP11-603B24.2, RP11-146E13.5, WNT7B, EIF4A1P7, ACTBP1, FERMT1, RANP6, ACTBP2, PSME2P2, SETP14, EEF1A1P16, EGFR, HNRNPA3P10, SAPCD2,
RP5-961K14.1, ACTG1P11, ACTG1P2, MYBL2, RPL7AP58, PLK1, SLC3A2, UBQLN4P1, GAPDHP38, NUCLEOLIN, HOXD12, LHX3, SSU72L5, SRP9P1, KRT8P48, MCM4, RP11-447H19.1, PKMP5, HMGA1, IRAK1, LMNB1, FOXM1, CAV1, RANGAP1, KLK14,
TUBB2BP1, ALX4, PADI3, FIBCD1, GAPDHP69, ITGA6, BNC1, CTD-2033A16.2, C1QL4, KRT8P18, KRT8P13, EIF4A1P10, KRT8P14, CDH3, GAPDHP65, ESPNL, RP11-630I5.1, CS, RANP1, PDIA3, NECAB2, SUMF2, CCT3, POTEKP, EIF3B,
G6PD, OR2AG2, RP11-500M8.7, NDC1, NUP210, RP11-815J4.7, XRCC6, AC097711.1, NSUN2, HDGF, POM121, HOXC10, HOXC13, VOPP1, SENP3-EIF4A1, HNRNPKP1, MTX1LP, ABHD17AP4, AHCY, EN1, EIF4H, ALG1L6P, RPN2, GPC1, ACTG1P19,
TSSK5P, EMX1, HNRNPA3P1, RPL4P1, NRG1, ACTG1P15, SNX5P1, PFN1, DUSP5P1, CD276, YBX1P10, PSAT1, EIF5AP4, GAPDHP21, CDC25B, KRT8P7, NCAPD2, GOT2, AC005336.4, CAPN1, EEF1A1P26, HSPD1, CCDC187, FAM201B, CHCHD2,
CHCHD2P2, CHCHD2P8, SNRPB, FASN, CTC-512J14.7, KRT17P3, KLK6, MTSS2, RP4-641G12.4, NUP188, PSPHP1, PTBP1, RP11-571M6.15, RP11-69M1.3, POLD2P1, XPOT, HSPE1P3, RPSAP76, YWHAZ, HNRNPA1P28, HNRNPA1P26, PPIAP9, ANXA8, KRT5, HOXC9,
UCN2, ZNF572, NOLC1, PRNP, ANLN, CEP55, ARF3, TPI1P2, ANXA2P3, NSMF, CRYBB2, RP11-9L18.2, RP11-274B21.4, RP11-104D3.2, SUPT16H, ACTB, RP11-540B6.2, UNC13D, RP11-343C2.11, RP11-651P23.4, OR7C2, EEF1A1P2, KPNA2, ARTN, GRIN2D,
HSPE1-MOB4, GARS1, HMGA1P8, TVP23C-CDRT4, HNRNPA1P59, EIF3C, MYBBP1A, RBMXP2, TIMCCP1, AEN, TUBB4B, ATP1A1, KHSRP, RFWD3, MCM2, TPD52L2, KDM1A, GAPDH, DARS2, DEFB126, GAPDHP29, FJX1, ALYREF, RP11-216L13.21, EIF3FP3,
SPANXC, DNAJA1P3, TKT, RP11-5P18.10, HSPA8P7, OAS3, EIF4G1, IARS2, EEF1A1P42, PCNA, RPL8, ITGB4, SLC7A8, HSP90AB1, HK2P1, STK24P1, RPL13P, MSN, AC018641.7, TPX2, NOP2, ATP5F1B, UBE2SP1, SH2D2A, SEPTIN9,
SLC25A5, ELF4, RP11-280O24.3, PLS3, ALPP, SHMT2, PKDREJ, SETSIP, UBQLN1, PXN, KRT8P20, HTR6, POLR2A, TPM3, RALY, PCNPP1, IARS1, ZNF488, RP11-494M8.1, EIF4A1P4, CGB5, YWHAEP5, RP11-598P20.3, KCNH4, LGALS3BP
